Organism: Homo sapiens
Source: miEAA, miRPathDB GO Biological process mature

microRNAs (27):
hsa-miR-128-1-5p, hsa-miR-146a-5p, hsa-miR-186-5p, hsa-miR-495-3p, hsa-miR-548a-5p, hsa-miR-548ab, hsa-miR-548ad-5p, hsa-miR-548ae-5p, hsa-miR-548ak, hsa-miR-548am-5p, hsa-miR-548ap-5p, hsa-miR-548aq-5p, hsa-miR-548ar-5p, hsa-miR-548as-5p, hsa-miR-548au-5p, hsa-miR-548ay-5p, hsa-miR-548b-5p, hsa-miR-548bb-5p, hsa-miR-548c-5p, hsa-miR-548d-5p, hsa-miR-548h-5p, hsa-miR-548i, hsa-miR-548j-5p, hsa-miR-548o-5p, hsa-miR-548w,
hsa-miR-548y, hsa-miR-559

microRNA set: histone monoubiquitination
